Organism: Mus musculus
Source: Mouse Genome Informatics, Mammalian Phenotype annotations of single-gene genotypes

Genes whose perturbation gives this phenotype (1):
- Gtf2ird1 (general transcription factor II I repeat domain-containing 1): Gtf2ird1<Tg(Alb1-Myc)166.8Sst>/Gtf2ird1<Tg(Alb1-Myc)166.8Sst> PMID:16293761; Gtf2ird1<Tg(Alb1-Myc)166.8Sst>/Gtf2ird1<Tg(Alb1-Myc)166.8Sst> PMID:22652393

Phenotype: periorbital fullness
increase in periorbital soft tissue
Identifier: MP:0030098
Synonyms: fullness around the eye sockets; periorbital puffiness
Parent terms: is a abnormal periorbital region morphology
